Set: alpha3
Organism: Homo sapiens
Source: Harmonizome dataset GeneRIF Biological Term Annotations
Set type: biological term
Association: gene-biological term associations from literature-supported statements describing functions of genes
Measurement: association by literature curation

Genes (68):
- MICA (MHC class I polypeptide-related sequence A)
- CD151 (CD151 molecule (Raph blood group))
- LAMC2 (laminin subunit gamma 2)
- HAMP (hepcidin antimicrobial peptide)
- ITGA5 (integrin subunit alpha 5)
- DBI (diazepam binding inhibitor, acyl-CoA binding protein)
- GLRA1 (glycine receptor alpha 1)
- SDC1 (syndecan 1)
- MAP2K7 (mitogen-activated protein kinase kinase 7)
- KIF11 (kinesin family member 11)
- PSMA3 (proteasome 20S subunit alpha 3)
- SNAI2 (snail family transcriptional repressor 2)
- MBNL1 (muscleblind like splicing regulator 1)
- PHB1 (prohibitin 1)
- EFNA3 (ephrin A3)
- CHRNA5 (cholinergic receptor nicotinic alpha 5 subunit)
- CHRNA7 (cholinergic receptor nicotinic alpha 7 subunit)
- KPNA4 (karyopherin subunit alpha 4)
- RAC1 (Rac family small GTPase 1)
- ITGA6 (integrin subunit alpha 6)
- SERPINE1 (serpin family E member 1)
- NFKB1 (nuclear factor kappa B subunit 1)
- DAXX (death domain associated protein)
- LAMB3 (laminin subunit beta 3)
- COL6A3 (collagen type VI alpha 3 chain)
- TF (transferrin)
- NEUROD1 (neuronal differentiation 1)
- ITGA2 (integrin subunit alpha 2)
- GADD45B (growth arrest and DNA damage inducible beta)
- ITGB4 (integrin subunit beta 4)
- PRNP (prion protein (Kanno blood group))
- ATP1A3 (ATPase Na+/K+ transporting subunit alpha 3)
- TNF (tumor necrosis factor)
- CHRNB4 (cholinergic receptor nicotinic beta 4 subunit)
- CSF1 (colony stimulating factor 1)
- ADAM12 (ADAM metallopeptidase domain 12)
- ATP1A1 (ATPase Na+/K+ transporting subunit alpha 1)
- PTGS2 (prostaglandin-endoperoxide synthase 2)
- ETS1 (ETS proto-oncogene 1, transcription factor)
- LAMA5 (laminin subunit alpha 5)
- ITGA3 (integrin subunit alpha 3)
- LYNX1 (Ly6/neurotoxin 1)
- CAPZA3 (capping actin protein of muscle Z-line subunit alpha 3)
- EPHA2 (EPH receptor A2)
- CD1D (CD1d molecule)
- PTPN1 (protein tyrosine phosphatase non-receptor type 1)
- HFE (homeostatic iron regulator)
- TPMT (thiopurine S-methyltransferase)
- CHRNA3 (cholinergic receptor nicotinic alpha 3 subunit)
- EFNA4 (ephrin A4)
- GABRB3 (gamma-aminobutyric acid type A receptor subunit beta3)
- TFR2 (transferrin receptor 2)
- ITGB3 (integrin subunit beta 3)
- PDCD5 (programmed cell death 5)
- PRL (prolactin)
- PHOX2A (paired like homeobox 2A)
- CDH1 (cadherin 1)
- EFNA1 (ephrin A1)
- PIK3CA (phosphatidylinositol-4,5-bisphosphate 3-kinase catalytic subunit alpha)
- GABRA3 (gamma-aminobutyric acid type A receptor subunit alpha3)
- GLRA3 (glycine receptor alpha 3)
- COL4A3 (collagen type IV alpha 3 chain)
- GABRG2 (gamma-aminobutyric acid type A receptor subunit gamma2)
- APOBEC3F (apolipoprotein B mRNA editing enzyme catalytic subunit 3F)
- ITGB1 (integrin subunit beta 1)
- TP53 (tumor protein p53)
- LAMA3 (laminin subunit alpha 3)
- SRC (SRC proto-oncogene, non-receptor tyrosine kinase)
